# DACH2 (dachshund family transcription factor 2)

Organism: Homo sapiens
Source: ChEA3 tissue library, skin
Content: genes co-expressed with the factor in samples of this tissue

Co-expressed genes (300):
PCDH11Y, SEZ6, RP11-289I10.2, KCNH6, RIMKLA, ACOXL, LGSN, SYP, YWHAQP5, ACSL6, AVIL, DMBT1L1, TERB1, PDCD6IPP2, TLCD3B, MAST1, KCNK3, CLEC4C, SCN3B, AC110926.4, CSTL1, ATP1A4, DRAXIN, VSIG1, HSCB,
TCF23, NR1I3, AC016712.1, FRMPD3, LILRA2, UNC79, ANKRD62, WNT9B, FUT1, CYP3A43, AC005176.2, RP11-566K19.12, MRPS17P1, AF228730.13, EXOC3L2, ZFR2, MTCO1P25, LINC03042, ABHD1, MKRN9P, AGBL4, MYT1L, ADRA1A, ADAM29, IZUMO1,
DGKB, CEACAM22P, TRBV25OR9-2, SVOP, KCNC2, SLC30A2, CTRC, HAMP, AP006285.1, AP006285.2, PSPN, FRRS1L, CFAP97D1, CTD-2542C24.2, LRRD1, TMPRSS11BNL, SEC14L4, RPS6P20, RP11-58E21.1, MTATP6P20, ZNF620, PLEKHD1, RTBDN, MINAR2, C1orf167,
IZUMO2, NLRP12, VN1R34P, CTB-134H23.3, BCL2L15, FAM153CP, GPR6, RP11-229P13.2, TMEM145, RP11-478B11.2, OR13I1P, SLC26A8, TPTE2P2, RP11-339B9.1, ZDHHC8BP, RP11-586D19.1, GM2AP1, CYP1A2, SIGLEC11, IGLCOR22-2, AC019109.1, TMEM266, RCC2P5, CCDC27, OTOA,
PDE6B, AC111200.2, DCX, ISLR2, FCRL2, CYP20A1, WDR97, FLJ42102, AKAIN1, CTD-3187F8.12, SH2D6, APOC1P1, LA16C-431H6.6, LUZP2, CCDC62, LGMNP1, KBTBD12, AC063976.7, OR51E2, MYCBPAP, ATP6V0D2, ZNG1C, NAP1L6P, RP11-483G21.3, RP11-93O17.1,
NDUFV3, MOBP, ABCC6, PLA2G2C, RP11-260N14.1, CNBD2, REXO1L8P, SPIB, GRAMD4P1, FAM186A, CCDC198, AC009967.3, RP11-272P10.3, RP11-624J6.2, DNAJC18, PRR19, ZNF835, SYNPO2L, CTC-543D15.1, MYO15A, PRLHR, RP11-153I24.5, TBC1D30, LPO, IAPP,
RP11-270M14.1, USHBP1, RP13-130D24.1, NMNAT1, SCGN, NOS2P3, MSANTD1, DNAAF6, ASB18, ZNF880, SULT2A1, AL365202.1, RP11-77H9.1, ARL11, RHBG, RP11-365F18.3, RP11-480I12.9, MEFV, USP9YP3, KIF19, WBP2NL, ZNF385C, SLC13A5, FUT6, KCNJ11,
NPFFR1, AQP6, FUT9, SLC36A2, PADI4, KCTD19, DNAJB13, NYAP2, RP11-362F19.2, CRTAM, CYP17A1, ZNF169, TLR10, PTCHD1, EIF3EP2, CTD-2521M24.4, CASP16P, ACTG1P9, RP11-49P4.7, ZIM3, UNGP1, MISO1, NDST3, RP11-124D2.7, SWSAP1,
RP11-364B6.2, RP11-347C12.3, RSPH10B2, IL40, DUSP5P2, POLN, LYRM4, MRPS17, CTC-539A10.7, AC074019.2, MDS2, FFAR4, RBM22P2, LYL1, TRBV24OR9-2, RCC2P3, CD300LD, RP11-567M21.3, POU4F3, SPMIP5, DFFB, TRPM6, DIRAS2, MRPL36, SLC52A1,
MRLN, NCMAP, SLIRP-OT1, ADGRD2, TMEM105, LRRC36, CAGE1, TBX6, RP11-809N15.3, CCNB3P1, CHURC1-FNTB, CFAP74, AL353898.1, RP5-1000K24.2, STMND1, HMGB1P39, GOLGA6L22, NMUR1, MARCKSL1P2, RP11-804M7.1, FAM74A4, BSND, ZIK1P1, RP11-849H4.2, CRX,
NWD1, RAP2B, WDR31, ARHGDIG, PRSS40A, SYT5, ZNF713, NR5A2, GP2, TRIM5, CD5L, LILRA6, RP11-235E17.2, NIM1K, DEPDC4, AC016582.2, CHST6, PINLYP, SLIT1, CIROZ, ONECUT3, CLNK, MTND4P30, GRM6, RXFP3,
LILRB1, EIF5AP2, CCDC158, ZNF785, AGXT, AC156455.2, TMEM191C, CDH7, TMEM78, DAND5, GNG4, MRPL22, KHDC1, TMEM239, SLC7A9, TAF1L, SLC12A3, RP1-217P22.2, PDE4C, WDR93, TATDN3, RORB, KRTAP10-13P, FTLP3, SCN11A
